Set: hir complex
Species: Homo sapiens
Database: Harmonizome dataset COMPARTMENTS Text-mining Protein Localization Evidence Scores
Description: A protein complex proposed to be involved in replication-independent nucleosome assembly, by promoting histone deposition onto DNA. For example, in Saccharomyces, the complex contains Hir1p, Hir2p, Hir3p, and Hpc2p. (Gene Ontology, GO_0000417)
Set type: cellular component
Association: protein-cellular component associations from automated text-mining of biomedical literature
Measurement: association by text-mining

Genes (15):
- UBN1 (ubinuclein 1)
- ASF1A (anti-silencing function 1A histone chaperone)
- HIRA (histone cell cycle regulator)
- H3-3B (H3.3 histone B)
- H3-3A (H3.3 histone A)
- CABIN1 (calcineurin binding protein 1)
- TBCE (tubulin folding cofactor E)
- H3C15 (H3 clustered histone 15)
- H3C14 (H3 clustered histone 14)
- H3C13 (H3 clustered histone 13)
- H3-7 (H3.7 histone (putative))
- SLBP (stem-loop histone mRNA binding protein)
- ASF1B (anti-silencing function 1B histone chaperone)
- DAXX (death domain associated protein)
- ATR (ATR checkpoint kinase)
